LIN37 (Homo sapiens): relations recorded in MSigDB transcription factor motif sets

LIN37 has its expression controlled by FOXJ1; FOXO4; HSF1; NRF1; SRF.